# autophagosome-endosome fusion

Organism: Mus musculus
Source: Gene Ontology annotations
Aspect: biological process
Evidence codes: IBA biological aspect of ancestor; ISO sequence orthology

The process in which an autophagosome fuses with an endosome to create an intermediate autophagic organelle called amphisome.

Genes annotated directly (1):
- Rubcnl (RUN and cysteine rich domain containing beclin 1 interacting protein like): involved in, IBA; ISO

Identifier: GO:0061910
Parent terms: is a vesicle fusion; part of macroautophagy
